Organism: Drosophila melanogaster
Source: Alliance of Genome Resources curated wild-type expression

Genes expressed here (8):
- bib (big brain): (third instar larval stage, in situ reporter) PMID:19324031; (prepupal stage P2, in situ reporter) PMID:19324031; 3 more
- bowl (brother of odd with entrails limited): (prepupal stage P4, immunohistochemistry) PMID:19324031; (third instar larval stage, immunohistochemistry) PMID:19324031; 3 more
- Delta (delta): (prepupal stage P3, immunohistochemistry) PMID:19324031; (prepupal stage P2, immunohistochemistry) PMID:19324031; 3 more
- disco (disconnected): (third instar larval stage, in situ reporter) PMID:19756755
- Dll (Distal-less): (third instar larval stage, immunohistochemistry) PMID:19756755
- lbe (ladybird early): (prepupal stage P1, immunohistochemistry) PMID:17205126
- nub (nubbin): (prepupal stage P1, immunohistochemistry) PMID:19324031; (prepupal stage P3, immunohistochemistry) PMID:19324031; 3 more
- TfAP-2 (Transcription factor AP-2): (prepupal stage P1, immunohistochemistry) PMID:19324031; (third instar larval stage, immunohistochemistry) PMID:19324031; 3 more

Structure: presumptive trochanter
Region of the ventral thoracic disc that will develop into the trochanter.
Identifier: FBbt:00046022
Parent terms: is a anlage; part of leg disc
